Organism: Xenopus tropicalis
Source: Gene Ontology annotations
Aspect: molecular function
Evidence codes: IBA biological aspect of ancestor; IEA electronic annotation

Genes annotated directly (1):
- chdh: enables, IEA; IBA

GO term: choline dehydrogenase activity
Catalysis of the reaction: A + choline = AH(2) + betaine aldehyde.
Identifier: GO:0008812
Parent terms: is a oxidoreductase activity, acting on CH-OH group of donors
